Organism: Drosophila melanogaster
Source: FlyBase signaling pathways

Positive regulators (1):
CkIalpha

Negative regulators (7):
- gig (gigas)
- PRAS40 (Proline-rich Akt substrate 40 kDa)
- Ptp10D (Protein tyrosine phosphatase 10D)
- Ptp4E (Protein tyrosine phosphatase 4E)
- Ptp61F (Protein tyrosine phosphatase 61F)
- RasGAP1 (Ras GTPase activating protein 1)
- Tsc1 (Tsc1)

Core components (33):
Rac1, Thor, Raf, Vav, ksr, Lnk, Dsor1, Pvf1, slpr, Pvf2, Rheb, Cdc42, mask, drk, bsk, Pi3K92E, aop, Ras85D, Ced-12, lic, rl, mbc, Pvr, Pvf3, mTor,
Sos, PVRAP, Crk, Shc, hep, S6k, Akt, Socs16D

Pathway: Pvr signaling pathway (PVR-RTK)
Identifier: FBgg0000972
Child terms with annotated genes: Positive regulators of pvr signaling pathway (PVR-P) (1); Negative regulators of pvr signaling pathway (PVR-N) (7); Pvr signaling pathway core components (PVR-C) (33)
